Relations of Homo sapiens KCNG2 in curated interaction databases, through Pathway Commons

KCNG2 interacts with KCNB1 (BioGRID/HPRD) [PMID 10551266].